# hypersensitivity reaction disease

Organism: Homo sapiens
Source: Harmonizome dataset DISEASES Text-mining Gene-Disease Association Evidence Scores
Set type: disease
Association: gene-disease associations from automated text-mining of biomedical literature
Measurement: association by text-mining

An immune system disease that is caused by abnormal immune responses. (Human Disease Ontology, DOID_0060056)

Genes (1646):
CD79A, CD4, APOH, TG, PRTN3, MEFV, TSHR, FOXP3, COL17A1, CTLA4, TNFSF13B, TPO, HLA-DRB1, AIRE, HLA-C, TNF, ACE, ALB, PTH, TRIM21, MUSK, TRIAP1, PFN4, F2, F3,
TGFB1, IL4, PFN1, PFN2, TLR9, IL2, ICAM1, PTPN22, ALPP, ALPG, ALPL, LYZ, MPO, CD40, CRP, CD40LG, IRF5, CSN1S1, TGM2, MS4A2, CYCS, IL2RA, IFNA1, IL10, TNFRSF1B,
HLA-DQA1, HLA-A, VIT, MBP, IL1B, TLR7, C4A, INS, PDC, IL6, RO60, CD19, SNRNP70, FASLG, FCGR2B, SLC5A8, HLA-B, DSG3, STAT4, CD86, SEPSECS, CD80, FCGR2A, PRSS3, C3,
H2AC20, H2AC18, H2AC19, DSG1, PDCL, CD5, COL7A1, GAD2, PROS1, CR1, CXCL10, F5, CD63, FN1, CD69, CCL2, HLA-DPB1, GATA3, POMC, IL17A, HLA-DRB4, VCAM1, HLA-DQB3, CXCR3, TLR4,
NELFCD, CD276, RNASE3, HSPG2, TRH, TRAC, TBX21, IL1RN, SP100, C5AR1, SELE, CENPB, ANXA5, SERPINC1, IL31RA, PDCD1, MOG, CSF2, TPM1, F8, IL1A, HLA-DQB1, PTPN12, ITGAM, IL18,
TYR, TLR2, PTPRD, HLA-DQA2, VWF, BTNL2, BANK1, TNFAIP3, TNFSF4, TNFRSF1A, TREX1, BLK, HSPD1, CD68, CD1D, CASR, CD27, CDR1, LTF, NCAM1, HLA-DRB5, FLG, GOT1, CXCL9, TSLP,
LALBA, GOT2, IL5, CALCA, B2M, PRF1, LCT, TLR3, IFNG, VDR, THBD, PTPN11, CCR5, TTN, ACHE, TOP1, GZMB, CD44, IL21, IL13, FCRL3, CHRNA1, C1S, MICA, SYK,
PTPN3, FCGR3B, THY1, IL7R, NT5C, CYP2D6, STAT6, PLG, BCHE, CD22, DST, B3GAT1, LYN, CCL17, TSPO, LTA, STAT1, WDR11, CCN2, CXCR5, NUDT10, C1R, CCR3, DSP, MYD88,
SCP2, HMGB1, THPO, ATP4A, CCL13, MYO9B, CD34, ATP12A, SLK, SELL, HP, GGT1, PRL, FCER1A, SNRPD1, ADAMTS13, CALR, CARD17P, SOD2, HPR, ITGAL, SMUG1, ITGA4, FTH1, CYP2D7,
FTL, CFP, TNIP1, FCER2, HRH1, SAG, CXCL13, MIF, CCL3, FBLL1, MRAP, CTSG, ITGAE, HLA-E, ENAM, OGDH, NLRP3, EDN1, CAT, SAA1, IFNB1, MX1, PTPRC, TNFRSF18, NPS,
FAM167A, AQP4, SELP, CXCL8, CD83, PCNA, FCGR1A, CCR6, NLRP1, CXCL11, NOD2, COL1A2, IGLV7-43, TNFRSF21, BGLAP, PPL, LCK, CBLIF, IGHE, C1QA, SH2D1A, TAC1, STAT3, CD70, KLRK1,
RBP3, DNASE1, ELANE, FCGR3A, CD38, IGHV3-9, SNRPA, MMP1, MMP9, IGHV4-39, STING1, HSPA4, BCR, TFRC, PMEL, IRF7, TNFRSF13C, DLAT, PIGA, IL15, CD55, MPL, CD226, SPP1, RAPSN,
CCR7, PPBP, GSTA1, SSB, NDUFA5, GSTA2, DCT, CXCL12, GSTA3, GSTA4, FCGRT, IFIH1, CP, TBCE, CCL11, AICDA, MBL2, ASGR2, LPP, IFNA2, CCL5, TLR8, IDO1, SST, ENO1,
IGF1, TPMT, IL22, IGHV3-30, ASGR1, KLRD1, HBA2, REXO1L1P, SH2B3, COX5A, GCM2, CCL22, RORC, TCHH, PHRF1, PVALB, PXK, CD247, PLAT, LEP, TF, FBN1, MTHFR, NR3C1, HLA-DMA,
CABIN1, TIMP1, CCL21, CCR2, KNG1, CMA1, SAA2, IL4R, ITGA2B, GPX1, DNMT1, ANXA11, CD52, PDHX, KLRB1, GPX4, LRP4, ACTG1, SERPING1, SERPINA1, TYK2, CD1C, EPX, IL18RAP, F12,
OAT, CD58, CLEC4C, PADI4, ADA, GGT2P, MMP3, MVK, TRAF1, GPX5, CASP3, IL3, MAG, HRH4, CDR2, HNRNPDL, CCL18, CHRNA4, PLP1, TYRP1, TNFSF10, HNRNPC, ACTA1, IL18BP, ANXA2,
HLA-G, PTGS2, CASP8, ETS1, BMAL2, MUC1, SERPINA7, EHF, NGF, RNASEH2A, PSTPIP1, AIM2, APCS, CASP10, GIT2, GAST, AKT1, SCGB1A1, ITGA2, ACTB, HDC, PF4, FTCD, VIP, VEGFA,
TPT1, UBE2L3, DNAH8, LGALS3, RET, EDNRA, CENPS, CD48, CHIT1, SELPLG, CD59, RYR1, KLRC2, SERPINF2, CCL20, IL23A, COL4A3, BPI, ABCB4, TGFB2, LCN2, IL23R, OMG, NFKB1, TSKU,
CENPC, MMP2, JUN, MIR146A, CCL4, HSP90AA1, IL33, IRF4, C1QB, RAG1, CD72, DECR1, CD180, HARS1, CLEC16A, ENPEP, IL16, SMAD3, ITGB3, SFTPD, MGAM, TP53, IFI16, GLB1, REL,
IRAK1, PREP, LGALS9, KLRC1, LAT, IRF1, IL12RB1, NFKBIA, CSN3, H2BC7, H2BC4, ACP3, IGHV1-2, TIA1, TBX1, CAMP, SAMHD1, CCR1, RAG2, CYP27B1, INSR, CD7, FLNC, SRC, GZMA,
BTLA, FBXO11, C1QC, EVPL, PLA2G1B, TARS1, H2BC5, H2BC9, TLR5, BTK, NR1H4, CD163, DOK7, CD46, FYN, TTR, TAGAP, NOS3, CCL19, RC3H1, NMT1, RCOR1, ADAD1, CX3CL1, SULT2A1,
JAK2, CTSS, CR2, WDFY4, SLC5A5, APOA1, COL1A1, ITGA6, H2BC26, H2BC18, STX17, SLC3A2, SLC15A4, H2BC1, CFH, PPARG, HNRNPA2B1, IKZF4, IL12RB2, CFB, SPG7, CASQ1, DNTT, IFNAR2, C3AR1,
CA2, HBA1, BLTP1, TMPO, TLR1, SUMO4, F7, IL12B, SRRM1, TNFRSF12A, PTGDS, BBOX1, F2RL1, LBR, PCLAF, SERPINE1, TNPO3, RNASE2, TNFSF12, LAD1, H2AC17, PTGDR2, TNC, FGF2, DPP4,
TNFRSF11B, SIK1, BAX, AHR, LY6E, FLNB, REN, TJP1, LAG3, SLAMF1, H2AC11, CD81, NOS2, ESR1, CCL1, TXN, ERVW-1, FOS, VAV1, MBTPS1, SOCS3, MRC1, KCNA4, SLC4A2, TLR6,
TIMD4, TNFRSF13B, RHD, GHRL, CLTA, SLC11A1, DNMT3B, WAPL, PIK3C2A, CRH, MITF, H2AC14, H2AC7, LY96, LAP3, H2AZ2, AFP, H2AB2, MACROH2A2, H2AB1, H2AJ, H2AC12, MYG1, LSM14A, MACROH2A1,
BLTP3A, UBTF, RHCE, LOXL1, CX3CR1, IFNA17, CALM1, SLAMF6, ALK, H2AC8, H2AC4, CIITA, KIR2DL2, POLR3D, TRAF6, PARP1, PRRC2A, PROCR, MALT1, IRF3, MTOR, FOXP2, CCR8, P2RX7, UNC93B1,
POLR1D, NOD1, MERTK, PPIG, SDF4, CYP21A2, FADD, AQP5, CALM3, SMAD2, CALM2, CERT1, PTPN2, LCP2, IL6R, CXCL16, CDSN, SDC2, GUSB, IFNGR1, LRP2, CCL26, BABAM1, MICB, CXCL1,
HPGDS, INPP5D, S100A8, NLE1, BCL2L11, CYP2C9, ALOX5, TGM1, ICOSLG, IL9, DPT, DYNLT1, SLC50A1, CD8A, SCGB3A2, MB, FOXG1, PPT1, MACF1, NOTCH1, PON1, LTBR, KIR2DL1, ARHGEF1, NRL,
CST7, PIGG, NBPF10, BCL2, IFIT1, GAS6, AVP, IFNA21, GNG8, CTSC, PRDX5, NAT2, PLA2R1, PSMG3, RNF112, IL7, F9, CD200, HNMT, MFGE8, KLK1, MLANA, PPP1R14A, ZP3, LAMB2,
FCER1G, PYHIN1, SOCS1, FBXL20, RELB, ICAM3, CLU, BCL2L1, CD36, TLR10, PLAU, CCL7, CASQ2, LAMP1, IGHV4-34, APOB, KIR2DL3, AIF1, CD244, IL32, SLC22A4, CYP1A2, S100A9, KIR3DL2, SEBOX,
AXL, COLQ, HRH2, IVL, HMGA2, CD200R1, TFPI, COIL, HHAT, GSTM1, SCARB2, LGALS1, RIGI, NFAT5, TIGIT, BACH2, H3-3B, H3-3A, SIGIRR, CD300A, MLN, CREM, SERPINB6, TNFSF9, WDFY2,
IL33R, H3-7, C5, ITGB2, PIK3CG, KRT19, GNRH1, YBX2, DCXR, OAS1, PIGR, GCG, UBASH3A, IGHV5-51, TARS2, MMP12, RPP38, PIDD1, PCBD1, RGS1, SHBG, LGALS8, PIGN, NLRP5, G6PC2,
GSTT1, IFNAR1, CSN2, GOLGA4, PSIP1, TES, LY9, FLT1, ACP1, CFI, TSBP1, TGFBR2, OCLN, CISH, DHODH, CLTC, SELENOS, LARS1, EDA, CCK, C2, AGER, CXCR2, TYRO3, CD24,
ANPEP, GSTT4, MINDY3, CHI3L1, UMOD, TRIM37, RPP30, CAMK4, NDUFS7, SCARB1, PTHLH, FBXO17, CCL8, GPR174, GOLIM4, GNAS, GNS, CTSB, MKI67, PICALM, MASP2, ACSL1, SIAE, HMOX1, IKZF1,
TGM4, IGFBP3, NAMPT, OAS2, MECP2, ADRB2, NPSR1, PDCD1LG2, CYP2B6, MADCAM1, MCHR1, OLIG3, RETN, APOE, NCF2, OR10T2, SIGLEC1, NAAA, BPIFA2, HRAS, IL1R1, CD74, DCP1A, IGKV1D-42, TNFSF13,
PDGFB, PHF11, FCN3, MNDA, SLC26A4, JAK1, NID1, LRP8, PRSS16, ABO, SARS1, C4B, RPP25, C10orf67, ABCB1, NFATC2, NUCLEOLIN, NCF1, TNFRSF6B, CD79B, ENO3, NPY, LHCGR, TMEM11, OSTC,
LAIR1, SERPINA6, DYNC1I2, PTMS, TNFRSF14, SIRPA, MCAM, PLSCR1, AOC3, JAK3, CLC, SNRPC, BIK, IFNL1, KLKB1, F13A1, OR4F29, CD177, ICOS, TADA1, HSPA8, FCGR2C, DDX6, CELA1, FOSL2,
CD47, COMP, MAPK8, EXO1, CREB1, SOX13, ARG1, FCN2, DDX19B, CD209, GRIN2A, GPI, PTPRN, JUP, WHR1, TGM6, IL31, ADAM33, PGF, RXRB, PPARA, PTGIR, OASL, GET1, DDC,
CD93, STIM1, RAET1G, INSM2, LSS, CNTN5, NEUROD1, GAPDH, KRT7, ICAM2, KITLG, SLC6A7, RASGRP1, CD8B, DNASE1L3, PTPN6, ITGAX, HLA-DRB3, ARHGAP42, EEA1, SERPINB1, CORO1A, PTEN, LPA, SMOC2,
TIMP2, IGF1R, RARA, HMGB2, CD2, VTCN1, MMEL1, CXCR6, CDIPT, TYROBP, PDZK1IP1, TNFRSF17, CENPV, IARS1, HSPA1L, MC5R, HAMP, LAIR2, PEPD, FCN1, NUMA1, ESR2, CTSL, DEFB1, NTS,
DSC1, RPL7, IFI44, PIGM, CMKLR1, MEN1, MMD, TBP, PLD4, ITGA5, DEFB104B, GSTP1, PER1, CDKN1A, NCR1, EGR1, MC1R, HCRT, CHRNE, TRAF3IP2, TREM1, ICA1, GP2, HECA, CD28,
IL18R1, A1BG, RIPK2, MAPK14, CFD, IRAK4, BCKDHB, MBD4, BCL6, HDAC7, MMP14, GAD1, DNMT3A, CSF2RA, CSF1, CST3, KIR3DL1, TPH1, PNMA1, CXCR1, AMH, VSTM1, CYP2C19, BDNF, ADRA1D,
DCN, XKR6, PRKDC, PTGDR, XBP1, S100B, IRAK3, DEFB4A, PDCL2, APPL1, MUC5B, BATF, CELA3B, CDH1, SERPINA4, H4C3, H4C2, H4C1, H4C6, H4C5, H4C4, H4C12, H4C11, H4C9, H4C8,
H4C15, KEL, TNFSF15, ADAM22, H4C14, IGHA1, MGP, CHIA, H4C13, H4C16, XCL1, CAV1, CARD9, RARRES2, GC, HNRNPL, LDLR, MPV17, TGFB3, NRP1, PNN, TGFBR1, SMR3B, KRT8, ITK,
CD9, CLDN2, CBL, ITGB4, KRT3, F2R, MAP4K3, G6PD, F10, GIMAP5, MMP7, AHSG, CCL27, DGCR2, FGF1, BIRC3, SP140, IFNGR2, MYH9, IL10RA, IL17RE, EGR2, B3GAT2, DAXX, DDR1,
HAVCR1, NPHS1, IFI44L, THBS1, ZBTB37, PDE4A, ZNF76, IL2RB, ASRGL1, ERV3-1, GNLY, POU2F3, ISG15, ENO2, WIPF2, C1QTNF6, IRF8, ALPI, ANXA1, THRB, RUNX1, A2ML1, PTAFR, LILRB1, IGKV3-20,
IL27RA, LMOD2, COG2, SOX3, EGLN2, NAA25, GSR, TRIM27, PTBP1, XRCC6, TRIM5, HACL2, MAEA, SLC30A10, XYLT1, RBM12B, ITFG2, HNRNPA1, ZNF423, TXNDC9, MSN, HSP90AB1, ABCB11, CXCL5, DGAT2L6,
SLC17A5, FLNA, CTSD, TGM3, GYPE, HMOX2, AKAP12, FAIM, ESAM, PHB2, PARD3, TPI1, TMEM39A, MPIG6B, FOXD3, S100A12, ERAP1, GSDMB, LRRC18, IL10RB, ADGRG6, C5AR2, OR10K1, SI, HEBP2,
RNASET2, MET, PTGS1, ZNF205, KIAA1586, S1PR1, RTL6, BEND6, SEM1, RELA, ORAI1, PGA3, PGA4, LAPTM5, ENPP3, RSBN1, EGFR, PRSS21, ADAR, TBK1, MYDGF, PNKD, CD164, SLC4A1, CA3,
HMGCR, SPIB, HBEGF, CFTR, TSPY3, TSPY10, PSORS1C1, FCRL4, CYP3A4, FKBP1A, IL13RA1, FAS, CXCR4, NDUFB9, CRISP2, NCF1C, AIMP1, CLDN1, CTSK, ALLC, FGD1, GRB2, SPINK5, FLT3, PHGDH,
CNR1, IFNK, LPO, PER2, ITGB1, ZPBP2, ULBP3, NR1I2, SERINC5, CENPF, CXCL2, ORMDL3, SERPIND1, TRADD, EEF1AKMT3, MASP1, EIF4E1B, AHSA2P, TRBV9, TMPRSS15, ID3, LAMP3, KLRC3, EGR3, TBXAS1,
SP3, HSPB7, DPYSL5, CLEC10A, AFF3, ILF3, CYP1A1, PYCARD, TFG, PARP6, ZMIZ1, SDC1, AARS1, KCNRG, DHDH, HLA-F, HCG4P11, NFKBIZ, CCL16, USP18, DIO2, DLL1, GPBAR1, IL22RA2, CD84,
SERPINB8, CCL25, ZNF2, OR10K2, CSF3, LCA10, FLRT2, GYPC, PTS, MIR21, CORT, PPP2CA, RENBP, HDAC9, SP1, NDUFS4, TREH, ISG20, FKBP2, GPR162, MEPCE, FUT4, YY1, CACNA1S, DPP10,
TACR1, LPL, OR10A4, FCHSD2, MATN1, KRAS, RNASE1, CDKN2A, AMPH, AZU1, HM13, CLEC3A, GRIN2B, STK17B, EZR, ITCH, BST2, IGH, TCN2, PRKCD, HSPA1B, CLEC2B, TRIM68, CEP43, DEK,
IL4I1, ANGPT2, KLF10, MYB, ACKR1, CARD8, TRIM39-RPP21, EDNRB, VCL, CCL3L1, LST1, TRIM22, TNFSF11, ASPH, NFATC1, STXBP6, LOX, PTCH1, CSK, PDE4C, NT5E, NR1I3, KRT14, BCL10, LAMP2,
IGHD3-10, IRF2, LRRC20, TMEM131L, TMEM187, OR2H2, THEMIS, OR1L6, DNASE2, LBH, TMEM9B, OR8D4, FYB1, VSIG2, DXO, NFIL3, COL18A1, PNP, FSCN3, IL17F, RIPK1, CAST, PHYH, MAPK1, NECTIN2,
TRIM45, IL5RA, POU2AF1, OSM, FAM111A, CDK5RAP1, FCRLA, AGO2, HFE, IMPDH1, KLHL12, PROK2, CIC, HLA-DPA1, ADAM17, RNF39, PPP1R11, ADM, ATP5PO, IQGAP3, RER1, AR, PKM, BSG, ATM,
LAT2, CPB2, IRF6, SLC5A7, GSN, RAC3, NOVA1, OR10R2, ACAN, TNFSF18, APAF1, FSCN1, PHLDB1, AFF2, IKZF3, SIGLEC14, CCL24, CYP2A6, OR52J3, DENND2C, IGHV3-43, NLRC3, PIK3R6, TICAM1, ECPAS,
RAC1, ANKS1A, SPHK2, HAS2, TDO2, LMNA, LTB, LAMA3, SORBS1, DDX59, IFNL2, CD3D, CLDN7, PGM1, SDC4, CLPX, CPB1, FSCN2, LYSMD1, LAMC2, LRBA, SERPINA10, HSPA1A, GSK3B, HOXC4,
SRPRA, SMAD7, PRKN, HBE1, ATG5, IKBKG, XIAP, TBC1D10C, STRN3, CDH5, THEM4, PKP3, B3GNT1, NPHS2, MAVS, TNFSF8, DLD, PROM1, SHPK, CHGA, SERPINH1, SYNPO, CPA3, WARS1, SSUH2,
ATP11C, SRGN, GCH1, TMIGD2, HEXIM2, PDLIM7, LSM14B, RC3H2, CGREF1, IFRD2, SLC60A1, LHPP, NFE2L2, SEMA3A, TRIM39, CASK, LRRC32, TADA3, LILRP1, CFHR1, CMTM4, FERRY3, H3-4, BBS2, CD3G,
SIGLEC7, ZBTB2, SARDH, CENPQ, CENPT, PFKL, KLHL7, XYLT2, SSRP1, RPS20, SPPL2A, DENND2B, BTNL8, BTNL3, FRMD4B, IAPP, TSGA10, CDHR5, KRT83, DEFA3, UACA, PSMG4, MAD2L2, CHRNA9, SCGB3A1,
CENPH, HPSE2, ATR, INPP5J, RHOD, PNMT, AP2S1, GPR156, TINF2, FAM120B, CCDC88B, PYY, MUC15, LAMB4, TPSB2, ELOVL2, CD1E, CTSV, TDRD6, FBXW2, NLRP7, NHLH2, NFASC, IFI27, CENPE,
CENPA, EPSTI1, TSPAN4, GP1BA, IGLV9-49, BTBD7, PCDHGC3, FCRL5, YIPF4, GIT1, IFRD1, CFAP74, ZNRD2, PSD3, D2HGDH, DDX42, LNP1, GP1BB, KRT15, ZFAT, PLAC8, SZRD1, AMPD1, POMP, SKOR1,
INCENP, INTS8, LAMB3, VCAN, COL3A1, NUTM1, IGLV1-40, IL11, RPP40, BTNL9, SAMD3, UST, MSRB1, IFNA10, HSPA14, ACRV1, DENND1B, IGHV3-11, CD163L1, PLOD2, SOX5, KIAA0319L, SEPTIN2, GLS2, TPPP2,
GDF15, WNT2, MUC16, IGLV1-44, CTPS1, LCP1, TLE5, SMARCAL1, KRT13, PDE5A, ARPC2, ORM1, GP9, CHAD, IGHV4-59, ADAMDEC1, SCO1, TNS1, DPAGT1, JSRP1, RHOB
